FGFR1
Homo sapiens, Harmonizome dataset Pathway Commons Protein-Protein Interactions

fibroblast growth factor receptor 1. The protein encoded by this gene is a member of the fibroblast growth factor receptor (FGFR) family, where amino acid sequence is highly conserved between members and throughout evolution. FGFR family members differ from one another in their ligand affinities and tissue distribution. A full-length representative protein consists of an extracellular region, composed of three immunoglobulin-like domains, a single hydrophobic membrane-spanning segment and a cytoplasmic tyrosine kinase domain. The extracellular portion of the protein interacts with fibroblast growth factors, setting in motion a cascade of downstream signals, ultimately influencing mitogenesis and differentiation. This particular family member binds both acidic and basic fibroblast growth factors and is involved in limb induction. Mutations in this gene have been associated with Pfeiffer syndrome, Jackson-Weiss syndrome, Antley-Bixler syndrome, osteoglophonic dysplasia, and autosomal dominant Kallmann syndrome 2. Chromosomal aberrations involving this gene are associated with stem cell myeloproliferative disorder and stem cell leukemia lymphoma syndrome. Alternatively spliced variants which encode different protein isoforms have been described; however, not all variants have been fully characterized. [provided by RefSeq, Jul 2008] (NCBI Entrez Gene Database, 2260)

Link: http://www.ncbi.nlm.nih.gov/gene/2260
Set type: interacting protein
Association: protein-protein associations from low-throughput or high-throughput protein-protein interaction data
Measurement: association by data aggregation

Genes (428):
AAK1 ABI1 ABI2 ABL2 ACOX3 ACTB ACTN4 ACVR1 ACVR1B ACVR2B ADAM28 ADCK1 ADK ADRA1B AFF1 AFF3 AFF4 AKT1 AKT2 AKT3 ALB ALDOA ALPK3 ANAPC5 ANAPC7
ANOS1 ANP32A ANXA2 AOAH AP2A1 AP2B1 AP2M1 APOA1 APOC1 ARAF ARMC2 ATAD3B ATF2 ATG5 ATP5F1A ATP5F1B ATP5F1C AURKA AURKB AXL AZI2 B2M BAIAP2 BCR BMP2K
BMPR1A BMX BNIP2 BRAF BRD3 BRK1 BTC BTK C2CD5 CAD CAMK2B CAMK2D CAMK2G CAMKK2 CCNH CCNT1 CCNT2 CD19 CD247 CD28 CD3G CD80 CD86 CDC20 CDC37
CDH1 CDH12 CDH2 CDK1 CDK12 CDK2 CDK5 CDK7 CDK9 CEP43 CLK1 CLU CNTRL COQ8A CP CPSF6 CREBBP CRK CRKL CSK CSNK1A1 CSNK1D CSNK1E CSNK1G3 CSNK2A1
CSNK2A2 CSNK2B CTNNA1 CTNNB1 CTNND1 CTPS2 CTR9 CUX1 CYFIP2 DCK DCTPP1 DDR1 DOK1 DOK2 DYRK1A EGF EGFR EIF2AK1 EIF2AK4 EIF3J ELN EPHA4 EPHB1 EPHB2 EPHB4
ERBB2 ERBB3 ERBB4 EREG FASN FCGR1A FCGR2A FCGR3A FDPS FER FGA FGF1 FGF10 FGF11 FGF12 FGF13 FGF14 FGF17 FGF18 FGF19 FGF2 FGF20 FGF22 FGF23 FGF3
FGF4 FGF5 FGF6 FGF7 FGF8 FGF9 FGFR1OP2 FKBP5 FLRT3 FN1 FRS2 FRS3 FRYL FYN G3BP1 GAB1 GAB2 GAK GAPVD1 GFPT1 GNB1 GNB2 GNB3 GNB4 GNB5
GNG10 GNG11 GNG12 GNG13 GNG2 GNG3 GNG4 GNG5 GNG7 GNG8 GNGT1 GNGT2 GRAMD1A GRAP2 GRB14 GRB2 GSK3A GSK3B HBA2 HBEGF HCK HIPK1 HLA-E HRAS HRNR
HSP90AA1 HSP90AB1 HTR1A HTR1B ICAM4 IGHG1 IGHG2 IGHG3 IGHG4 IGKC IGKV1-5 IGKV4-1 IGLC1 IGLC2 IGLC3 IGLC6 IGLL1 IL17RD INPPL1 IRS1 IRS2 ITK JAK1 JAK2 JUP
KDR KIT KITLG KL KLB KLK3 KLRC2 KLRD1 KLRK1 KPNB1 KRAS KRT1 KRT10 KRT14 KRT16 KRT5 KRT6A KRT7 KRT9 LARP7 LAT LAT2 LCK LCP2 LDHA
LIMK1 LIMK2 LRRFIP1 LSM14A LTBP4 LYN MAP2K2 MAP3K11 MAP3K2 MAP3K3 MAP3K4 MAP4K2 MAP4K5 MAPK1 MAPK14 MAPK3 MAPK6 MAPK9 MARK2 MARK3 MARK4 MELK MEPCE MLLT1 MLLT3
MMP2 MNAT1 MYO18A NCAM1 NCK1 NCK2 NCKAP1 NEDD4 NEK11 NEK9 NLK NOSTRIN NQO2 NRAS NRG1 NRG2 NRG3 NRG4 NRP1 NTRK1 NUP214 OR8D2 PAK4 PAPPA PDE4A
PDGFA PDGFB PDGFRA PDGFRB PDHA1 PDK1 PDP1 PDPK1 PIK3AP1 PIK3CA PIK3CB PIK3CD PIK3CG PIK3R1 PIK3R2 PIK3R3 PIK3R5 PIK3R6 PIP4K2C PIP5K1A PIP5K1B PIP5K1C PKM PKMYT1 PKN1
PKN3 PLCG1 PLCG2 PLK4 PNMA2 PPP2R1B PRKAA1 PRKAB1 PRKAB2 PRKCA PRKCB PRKCD PRKCE PRKCG PRKCH PRKCI PRKCQ PRKCZ PRKD2 PRKDC PTK2 PTK2B PTK6 PTPN11 PTPN18
QTRT2 RAC1 RFX7 RHOA RIPK2 RPS6KA1 RPS6KA2 RPS6KA3 RTKN2 RTN1 RTN3 SAA4 SACK1A SCAF1 SEC16A SERPIND1 SETDB2 SH2D2A SH3BP2 SHB SHC1 SIK2 SIK3 SLA SLC48A1
SLC6A9 SLK SOS1 SPEG SPRY1 SPRY2 SPRY3 SPRY4 SRC SRRM2 SSB STAT3 STIP1 STK16 SYK TANK TAOK1 TAOK3 TBK1 TBKBP1 TEC TESK2 TGFBR1 TGM4 TMEM94
TMX1 TNFRSF14 TNIK TNK1 TNK2 TNS2 TNS3 TRAT1 TREM2 TRIM24 TTN TTR TUBA1B TXK TYK2 TYROBP UBC ULK3 VAV1 VAV2 VAV3 VEGFA WASF1 WASF2 WASF3
WEE1 YES1 ZMYM2
